microRNA set: Serum
Species: Homo sapiens
Database: miEAA, miRWalk Organs mature

microRNAs (19):
- hsa-miR-1-3p
- hsa-miR-101-3p
- hsa-miR-122-5p
- hsa-miR-130a-3p
- hsa-miR-132-3p
- hsa-miR-133a-3p
- hsa-miR-133b
- hsa-miR-181a-5p
- hsa-miR-200b-3p
- hsa-miR-206
- hsa-miR-21-5p
- hsa-miR-221-3p
- hsa-miR-222-3p
- hsa-miR-26a-5p
- hsa-miR-29a-3p
- hsa-miR-29b-3p
- hsa-miR-29c-3p
- hsa-miR-31-5p
- hsa-miR-422a
